Set: endothelial tip cell
Species: Danio rerio
Database: FishEnrichr library Phenotype GeneRIF
Set type: genes linked to the term through PubMed papers that mention both

Genes (17):
- vegfaa (vascular endothelial growth factor Aa)
- isl2a (ISL LIM homeobox 2a)
- mir10b-1 (microRNA 10b-1)
- mib1 (MIB E3 ubiquitin protein ligase 1)
- adgra2 (adhesion G protein-coupled receptor A2)
- ptger3 (prostaglandin E receptor 3 (subtype EP3))
- npas4b (neuronal PAS domain protein 4b)
- npas4a (neuronal PAS domain protein 4a)
- dll4 (delta like canonical Notch ligand 4)
- tmem230a (transmembrane protein 230a)
- nr2f1b (nuclear receptor subfamily 2, group F, member 1b)
- reck (reversion-inducing-cysteine-rich protein with kazal motifs)
- flt4 (fms related receptor tyrosine kinase 4)
- mir10a (microRNA 10a)
- dre-mir-10b-2 (microRNA 10b-2)
- notch1a (notch receptor 1a)
- kdrl (kinase insert domain receptor like)
